# secondary active transmembrane transporter activity (GO:0015291)

Organism: Homo sapiens
Source: miEAA, GO Annotations indirect mature

microRNAs (68):
hsa-miR-29a-5p, hsa-miR-455-3p, hsa-miR-6086, hsa-miR-6134, hsa-miR-6851-5p, hsa-miR-6514-5p, hsa-miR-4793-3p, hsa-miR-4524a-3p, hsa-miR-4258, hsa-miR-661, hsa-miR-744-3p, hsa-miR-1289, hsa-miR-4707-3p, hsa-miR-124-3p, hsa-miR-488-3p, hsa-miR-3663-5p, hsa-miR-377-5p, hsa-miR-1304-3p, hsa-miR-6832-5p, hsa-miR-6501-5p, hsa-miR-143-3p, hsa-miR-6088, hsa-miR-1228-3p, hsa-miR-32-5p, hsa-miR-924,
hsa-miR-5691, hsa-miR-7847-3p, hsa-miR-129-5p, hsa-miR-6880-5p, hsa-miR-4770, hsa-miR-431-5p, hsa-miR-4309, hsa-miR-6720-5p, hsa-miR-5189-5p, hsa-miR-4423-5p, hsa-miR-939-3p, hsa-miR-3149, hsa-miR-6131, hsa-miR-3689d, hsa-miR-6848-3p, hsa-miR-766-3p, hsa-miR-92a-3p, hsa-miR-1285-3p, hsa-miR-3194-3p, hsa-miR-6516-5p, hsa-miR-6860, hsa-miR-3198, hsa-miR-4781-3p, hsa-miR-4708-5p, hsa-miR-6805-3p,
hsa-miR-4534, hsa-miR-508-5p, hsa-miR-6872-3p, hsa-miR-4294, hsa-miR-7703, hsa-miR-6512-3p, hsa-miR-6499-3p, hsa-miR-6840-3p, hsa-miR-411-5p, hsa-miR-8082, hsa-miR-92b-3p, hsa-miR-6843-3p, hsa-miR-8055, hsa-miR-612, hsa-miR-665, hsa-miR-6849-3p, hsa-miR-510-3p, hsa-miR-3187-5p
